Phenotype: silver hypersensitive
Species: Caenorhabditis elegans
Database: WormBase phenotype annotations
Description: Animals respond to silver at a lower concentration or a shorter exposure compared to control animals.
Identifier: WBPhenotype:0002250
Parent terms: is a metal response variant; is a chemical hypersensitive
Child terms with annotated genes: silver nanoparticle hypersensitive (10)

Genes whose perturbation gives this phenotype (3):
- numr-2 (PB1 domain-containing protein): (RNAi) WBPaper00049311
- numr-1 (PB1 domain-containing protein): (RNAi) WBPaper00049311
- rol-8 (Cuticle collagen 6): (RNAi) WBPaper00049311

Further genes annotated to more specific terms (7):
T08G5.1, pmk-1, sod-3, C08A9.3, mev-1, mtl-2, pcs-1
